Relations of Homo sapiens PXN in MSigDB transcription factor motif sets, through Pathway Commons

PXN has its expression controlled by AR; NKX2-1; NR3C1; PAX4; PGR; RUNX1; TP53; ZEB1.